Organism: Drosophila melanogaster
Source: FlyBase gene groups

Cysteine-type deneddylases (CYS-DNED) (1):
- Den1 (Deneddylase 1)

C48 non-peptidase homologs (C48-NPH) (1):
CG1503

Desumoylases (DSUM) (4):
- velo (veloren)
- pira (pirate)
- Ulp1 (Ulp1)
- CG32110 (uncharacterized protein)

Gene group: Peptidase family c48 (C48)
Identifier: FBgg0001515
Child terms with annotated genes: Cysteine-type deneddylases (CYS-DNED) (1); C48 non-peptidase homologs (C48-NPH) (1); Desumoylases (DSUM) (4)
